# preribosome, large subunit precursor

Organism: Arabidopsis thaliana
Source: Gene Ontology annotations
Aspect: cellular component
Evidence codes: IBA biological aspect of ancestor; IEA electronic annotation

A preribosomal complex consisting of 27SA, 27SB, and/or 7S pre-rRNA, 5S rRNA, ribosomal proteins including late-associating large subunit proteins, and associated proteins; a precursor of the eukaryotic cytoplasmic large ribosomal subunit.

Genes annotated directly (3):
- AT5G14520 (pescadillo-like protein): part of, IEA
- AT5G15550 (Transducin/WD40 repeat-like superfamily protein): part of, IEA
- AT2G40360 (Transducin/WD40 repeat-like superfamily protein): part of, IBA; IEA

Genes annotated directly: part of, IBA (11):
- AT1G23280 (MAK16 protein-like protein)
- AT1G29320 (Transducin/WD40 repeat-like superfamily protein)
- AT1G77030 (putative DEAD-box ATP-dependent RNA helicase 29)
- AT2G37990 (ribosome biogenesis regulatory protein (RRS1) family protein)
- AT3G22660 (rRNA processing protein-like protein)
- AT4G25730 (FtsJ-like methyltransferase family protein)
- AT4G31420 (Zinc finger protein 622)
- AT5G06360 (Ribosomal protein S8e family protein)
- FZF (Zinc finger protein 622)
- MEE49 (Ribosomal RNA processing Brix domain protein)
- PPAN (PETER PAN-like protein)

Further genes annotated to more specific terms (2):
- AT2G18220 (Noc2p family)
- RBL

Identifier: GO:0030687
Parent terms: is a preribosome
Child terms with annotated genes: Noc1p-Noc2p complex (2); Noc2p-Noc3p complex (2)
